# GOBP_BEHAVIORAL_RESPONSE_TO_ETHANOL

Organism: Mus musculus
Source: MSigDB 2026.2.Mm, GO biological process

behavioral response to ethanol

Members (17):
Adh1, Aldh2, Chrna7, Crhbp, Crhr1, Dbh, Drd2, Eps8, Fgf2, Gal, Hcrt, Oprl1, Oprm1, Penk, Pnoc, Unc79, Usp46

Exact source: GO:0048149
